Organism: Mus musculus
Source: Mouse Genome Informatics, Mammalian Phenotype annotations of single-gene genotypes

Genes whose perturbation gives this phenotype (20):
- Prdm15 (PR domain containing 15): Prdm15<tm1a(EUCOMM)Wtsi>/Prdm15<tm1a(EUCOMM)Wtsi> PMID:31950080
- Tcf7l1 (transcription factor 7 like 1 (T cell specific, HMG box)): Tcf7l1<tm2Efu>/Tcf7l1<tm2Efu> PMID:14668413
- Nodal (nodal growth differentiation factor): Nodal<TgR(MPSVNeo)413.dRob>/Nodal<tm4Rob> PMID:12842913; Nodal<tm2Rob>/Nodal<tm2Rob> PMID:27466203
- Kmt2b (lysine (K)-specific methyltransferase 2B): Kmt2b<Gena263>/Kmt2b<Gena263> PMID:23826075
- Otx2 (orthodenticle homeobox 2): Otx2<tm1Sla>/Otx2<tm1Sla> PMID:8565836; Otx2<tm1Sia>/Otx2<tm1Sia> PMID:7590242; Otx2<tm1Pas>/Otx2<tm1Pas> PMID:7588062; 1 more
- Flrt3 (fibronectin leucine rich transmembrane protein 3): Flrt3<tm1Rob>/Flrt3<tm1Rob> PMID:18448090
- Smad2 (SMAD family member 2): Smad2<m1Mag>/Smad2<m1Mag> PMID:12432092
- Cripto (cripto, EGF-CFC family member): Cripto<tm1Mms>/Cripto<tm2Mms> PMID:16291788; Cripto<tm2Mms>/Cripto<tm2.1Mms> PMID:16291788
- Cnbp (cellular nucleic acid binding protein): Cnbp<m1Hrb>/Cnbp<m1Hrb> PMID:12588852
- Smad4 (SMAD family member 4): Smad4<tm1Mak>/Smad4<tm1Mak> PMID:9420335
- Ldb1 (LIM domain binding 1): Ldb1<tm1Lmgd>/Ldb1<tm1Lmgd> PMID:12490556
- Hhex (hematopoietically expressed homeobox): Hhex<tm1Rbe>/Hhex<tm1Rbe> PMID:10804184
- Zic2 (zinc finger protein of the cerebellum 2): Zic2<Ku>/Zic2<Ku> PMID:27466203
- Lias (lipoic acid synthetase): Lias<nehe>/Lias<nehe> PMID:20450902; Lias<nehe>/Lias<tm1Mae> PMID:20450902
- Plpp3 (phospholipid phosphatase 3): Plpp3<tm1Stw>/Plpp3<tm1Stw> PMID:12925589
- Gdf3 (growth differentiation factor 3): Gdf3<Gt(AD0857)Wtsi>/Gdf3<Gt(AD0857)Wtsi> PMID:17936261
- Smad1 (SMAD family member 1): Smad1<tm1Sor>/Smad1<tm1Sor> PMID:15198985
- Dkk1 (dickkopf WNT signaling pathway inhibitor 1): Dkk1<tm1Lmgd>/Dkk1<tm1Lmgd> PMID:11702953; Dkk1<tm1Lmgd>/Dkk1<tm1Lmgd> PMID:21228006
- Apc (APC, WNT signaling pathway regulator): Apc<tm3Mmt>/Apc<tm3Mmt> PMID:12645927
- Foxa2 (forkhead box A2): Foxa2<tm1Jrt>/Foxa2<tm1Jrt> PMID:8069909

Phenotype: rostral body truncation
rostral part of body truncated; typically with the caudal portion of the body relatively normal
Identifier: MP:0012157
Synonyms: anterior truncation(s); rostral truncation(s)
Parent terms: is a abnormal rostral-caudal axis patterning
